GO term: eye development
Species: Sus scrofa
Database: Gene Ontology annotations
Description: The process whose specific outcome is the progression of the eye over time, from its formation to the mature structure. The eye is the organ of sight.
Identifier: GO:0001654
Parent terms: is a sensory organ development; part of visual system development
Child terms with annotated genes: camera-type eye development (104); eye morphogenesis (51)
Aspect: biological process
Evidence codes: IBA biological aspect of ancestor; IEA electronic annotation; ISS sequence or structural similarity

Genes annotated directly (2):
- SIX3 (SIX homeobox 3): involved in, IBA; IEA
- TGFB2 (transforming growth factor beta 2): involved in, ISS

Genes annotated directly: involved in, IBA (6):
- MEIS2 (Meis homeobox 2)
- MEIS3 (Meis homeobox 3)
- PBX1 (PBX homeobox 1)
- PBX2 (PBX homeobox 2)
- PBX4 (PBX homeobox 4)
- SIX6 (SIX homeobox 6)

Genes annotated directly: involved in, IEA (22):
PXDN PMEL TYRP1 RBP4 RS1 FOXE3 BMP7 SCO2 FREM2 MAB21L1 ADAMTS18 CPAMD8 ZDHHC16 SH3PXD2B CHRDL1 SLC39A5 ATF6 GDF3 ABCB5 MAB21L2 BMP6 SIPA1L3

Further genes annotated to more specific terms (106):
- ACTL6A (actin like 6A)
- ALDH1A3 (aldehyde dehydrogenase 1 family member A3)
- ATF4 (activating transcription factor 4)
- ATOH7 (atonal bHLH transcription factor 7)
- BFSP1 (beaded filament structural protein 1)
- C5H12orf57 (chromosome 5 C12orf57 homolog)
- CACNA1C (calcium voltage-gated channel subunit alpha1 C)
- CEP290 (centrosomal protein 290)
- CHD7 (chromodomain helicase DNA binding protein 7)
- CNGA3 (cyclic nucleotide gated channel subunit alpha 3)
- COL4A1 (collagen type IV alpha 1 chain)
- COL5A1 (collagen type V alpha 1 chain)
- CRB1 (crumbs cell polarity complex component 1)
- CRB2 (crumbs cell polarity complex component 2)
- CRYAA (crystallin alpha A)
- CRYBA1 (crystallin beta A1)
- CRYBA2 (crystallin beta A2)
- CRYBA4 (crystallin beta A4)
- CRYBB1 (crystallin beta B1)
- CRYBB2 (crystallin beta B2)
- CRYBB3 (crystallin beta B3)
- CRYBG3 (crystallin beta-gamma domain containing 3)
- CRYGC
- CRYGD
- CRYGN (crystallin gamma N)
- CRYGS (crystallin gamma S)
- CYP1B1 (cytochrome P450 family 1 subfamily B member 1)
- DCLK2 (doublecortin like kinase 2)
- DCX (doublecortin)
- DLL1 (delta like canonical Notch ligand 1)
- DZANK1 (double zinc ribbon and ankyrin repeat domains 1)
- EFEMP1 (EGF containing fibulin extracellular matrix protein 1)
- EPHA2 (EPH receptor A2)
- FBN1 (fibrillin 1)
- FBN2 (fibrillin 2)
- FOXF2 (forkhead box F2)
- FOXL2 (forkhead box L2)
- HES5 (hes family bHLH transcription factor 5)
- HIPK1 (homeodomain interacting protein kinase 1)
- HIPK2 (homeodomain interacting protein kinase 2)
- INHBA (inhibin subunit beta A)
- KRT12 (keratin 12)
- LAMA1 (laminin subunit alpha 1)
- LCTL (lactase like)
- LHX1 (LIM homeobox 1)
- LOC100154892 (gamma-crystallin F)
- LOC100156107 (gamma-crystallin B)
- LOC100522220 (gamma-crystallin F)
- LRP5 (LDL receptor related protein 5)
- MAF (MAF bZIP transcription factor)
- ME3 (malic enzyme 3)
- MED1 (mediator complex subunit 1)
- MEGF11 (multiple EGF like domains 11)
- MFAP2 (microfibril associated protein 2)
- MFAP5 (microfibril associated protein 5)
- NEUROD1 (neuronal differentiation 1)
- NEUROD4 (neuronal differentiation 4)
- NF2 (NF2, moesin-ezrin-radixin like (MERLIN) tumor suppressor)
- NHS (NHS actin remodeling regulator)
- NIPBL (NIPBL cohesin loading factor)
- NRL (neural retina leucine zipper)
- NRP1 (neuropilin 1)
- PAX4 (paired box 4)
- PAX6 (paired box 6)
- PDE6A (phosphodiesterase 6A)
- PDE6B (phosphodiesterase 6B)
- PDGFRA (platelet derived growth factor receptor alpha)
- PDGFRB (platelet derived growth factor receptor beta)
- PHACTR4 (phosphatase and actin regulator 4)
- PITX2 (paired like homeodomain 2)
- PITX3 (paired like homeodomain 3)
- PLAAT3 (phospholipase A and acyltransferase 3)
- PRICKLE1 (prickle planar cell polarity protein 1)
- PROM1 (prominin 1)
- PROX1 (prospero homeobox 1)
- PROX2 (prospero homeobox 2)
- PRSS56 (serine protease 56)
- PTF1A (pancreas associated transcription factor 1a)
- PTPRM (protein tyrosine phosphatase receptor type M)
- RAB3GAP1 (RAB3 GTPase activating protein catalytic subunit 1)
- RD3 (RD3 regulator of GUCY2D)
- RDH13 (retinol dehydrogenase 13)
- RP1
- SAMD7 (sterile alpha motif domain containing 7)
- SAXO6 (stabilizer of axonemal microtubules 6)
- SLC1A1 (solute carrier family 1 member 1)
- SLC6A3 (solute carrier family 6 member 3)
- SMARCA4 (SWI/SNF related, matrix associated, actin dependent regulator of chromatin, subfamily a, member 4)
- SMARCD3 (SWI/SNF related, matrix associated, actin dependent regulator of chromatin, subfamily d, member 3)
- SOX11 (SRY-box transcription factor 11)
- SOX12 (SRY-box transcription factor 12)
- SOX4 (SRY-box transcription factor 4)
- SOX9 (SRY-box transcription factor 9)
- STAT3 (signal transducer and activator of transcription 3)
- STRA6 (signaling receptor and transporter of retinol STRA6)
- TBC1D32 (TBC1 domain family member 32)
- TDRD7 (tudor domain containing 7)
- TENM3 (teneurin transmembrane protein 3)
- TFAP2B (transcription factor AP-2 beta)
- TH (tyrosine hydroxylase)
- TMOD1 (tropomodulin 1)
- TSPAN12 (tetraspanin 12)
- TWIST1 (twist family bHLH transcription factor 1)
- WT1 (WT1 transcription factor)
- ZHX2 (zinc fingers and homeoboxes 2)
- ZNF513 (zinc finger protein 513)
